Small cerebral cortex
Homo sapiens, DisGeNET, all sources

UMLS: C1837503
Class: Finding

Score 0.1 to 0.3 (8):
- DYRK1A (dual specificity tyrosine phosphorylation regulated kinase 1A)
- TCF4 (transcription factor 4)
- KIF14 (kinesin family member 14)
- CDK5RAP2 (CDK5 regulatory subunit associated protein 2)
- CPAP (centrosome assembly and centriole elongation protein)
- ZNF335 (zinc finger protein 335)
- MCPH1 (microcephalin 1)
- ASPM (assembly factor for spindle microtubules)
